# regulation of spindle attachment to meiosis I kinetochore

Organism: Nakaseomyces glabratus CBS 138
Source: Gene Ontology annotations
Aspect: biological process
Evidence codes: IEA electronic annotation

Any process that modulates the frequency, rate or extent of attachment of spindle microtubules to kinetochore involved in homologous chromosome segregation.

Genes annotated directly (1):
- CAGL0E05720g: acts upstream of or within, IEA

Identifier: GO:1904967
Synonyms: regulation of attachment of spindle microtubules to kinetochore involved in homologous chromosome segregation; regulation of attachment of spindle microtubules to kinetochore involved in meiosis I; regulation of monopolar attachment; regulation of sister kinetochore mono-orientation
Parent terms: is a regulation of attachment of spindle microtubules to kinetochore; is a repair of kinetochore microtubule attachment defect; is a meiotic cell cycle process; is a regulation of reproductive process; part of meiotic metaphase I homologous chromosome alignment
Regulates: regulates spindle attachment to meiosis I kinetochore
